Organism: Rattus norvegicus
Source: Gene Ontology annotations
Aspect: molecular function
Evidence codes: IDA direct assay; IEA electronic annotation; ISO sequence orthology; ISS sequence or structural similarity; TAS traceable author statement

Genes annotated directly (5):
- Lpl (lipoprotein lipase): enables, IDA PMID:12551943
- Fitm2 (fat storage-inducing transmembrane protein 2): enables, IEA; ISO
- Fitm1 (fat storage-inducing transmembrane protein 1): enables, IEA; ISO
- Prap1 (proline-rich acidic protein 1): enables, ISS; IEA; ISO
- Lsr (lipolysis stimulated lipoprotein receptor): enables, TAS PMID:10224102

GO term: triglyceride binding
Binding to a triester of glycerol.
Identifier: GO:0017129
Synonyms: triacylglycerol binding
Parent terms: is a lipid binding
